Organism: Schizosaccharomyces pombe
Source: Gene Ontology annotations
Aspect: molecular function
Evidence codes: EXP inferred from experiment; IDA direct assay

Genes annotated directly (6):
- cnd1 (condensin complex non-SMC subunit Cnd1): contributes to, EXP PMID:37820734
- cnd2 (condensin complex non-SMC subunit Cnd2): contributes to, EXP PMID:37820734
- cnd3 (condensin complex non-SMC subunit Cnd3): contributes to, EXP PMID:37820734
- ctp1 (CtIP family endonuclease): enables, IDA PMID:30626735
- cut14 (condensin complex SMC subunit Smc2): contributes to, EXP PMID:37820734
- cut3 (condensin complex SMC subunit Smc4): contributes to, EXP PMID:37820734

Further genes annotated to more specific terms (1):
- php2 (CCAAT-binding factor complex subunit Php2)

GO term: DNA-DNA tethering activity
Bridging together two regions of a DNA molecule.
Identifier: GO:0106260
Synonyms: double-stranded DNA bridging; dsDNA bridging
Parent terms: is a double-stranded DNA binding; is a molecular adaptor activity
Child terms with annotated genes: chromatin loop anchoring activity (1)
